# dihydrofolate metabolic process

Organism: Danio rerio
Source: Gene Ontology annotations
Aspect: biological process
Evidence codes: IBA biological aspect of ancestor

The chemical reactions and pathways involving dihydrofolate, the dihydroxylated derivative of folate.

Genes annotated directly (1):
- zgc:153031 (zgc:153031): involved in, IBA

Identifier: GO:0046452
Synonyms: dihydrofolate metabolism
Parent terms: is a folic acid-containing compound metabolic process; is a dicarboxylic acid metabolic process
